GO term: amyloid-beta binding
Species: Gallus gallus
Database: Gene Ontology annotations
Description: Binding to an amyloid-beta peptide/protein.
Identifier: GO:0001540
Synonyms: beta-amyloid binding
Parent terms: is a peptide binding
Aspect: molecular function
Evidence codes: IBA biological aspect of ancestor; IEA electronic annotation; ISA sequence alignment; ISS sequence or structural similarity

Genes annotated directly (7):
- APBB1 (amyloid beta precursor protein binding family B member 1): enables, IEA; IBA
- APBB2 (amyloid beta precursor protein binding family B member 2): enables, IEA; IBA
- CHRNA7 (cholinergic receptor nicotinic alpha 7 subunit): enables, ISS PMID:8145738
- COL25A1 (collagen type XXV alpha 1 chain): enables, IBA; IEA
- ITM2B (integral membrane protein 2B): enables, IBA; IEA
- ITM2C (integral membrane protein 2C): enables, IBA; IEA
- TGFB2 (transforming growth factor beta 2): enables, ISS; IEA; ISA PMID:10401723

Genes annotated directly: enables, IEA (27):
A0A8V0XU00, A0A8V0Y6Q2, A0A8V0YDX3, APOA1, BACE1, CALCR, CD36, CD74, CLSTN1, CLU, CRYAB, DLGAP3, EPHB2, FBXO2, FZD4, GSAP, INSR, ITGA2, LDLRAD3, LDLRAP1, LOC121107545, PFDN4, PFDN5, PFDN6, SCARB1,
SORL1, TM2D1

Genes annotated directly: enables, IBA (10):
A0A8V0X012, A0A8V0X070, A0A8V0X2H1, A0A8V0X7Y5, A0A8V0XC95, APBA1, APBA2, APBA3, ITGB2, ITM2A
